Drugs and their targets in the Therapeutic Target Database (DSigDB)
Organism: Homo sapiens
Each line gives the genes, then the name.

inhibitor of CELA1, REN -> N,N-DIMETHYLFORMAMIDE
inhibitor of CENPE; drug s of CENPE -> 1088965-37-0
inhibitor of CES1 -> Avasimibe
inhibitor of CES1 -> SM-32504
inhibitor of CES1 -> CHEMBL89506
inhibitor of CES1 -> CHEMBL244631
inhibitor of CES1 -> BENZIL
inhibitor of CES1 -> CHEMBL270375
inhibitor of CES1 -> 1-(4-Chlorobenzyl)-1H-indole-2,3-dione
inhibitor of CES1 -> 1-(2-bromoethyl)-1H-indole-2,3-dione
inhibitor of CES1 -> CHEMBL242287
inhibitor of CES1 -> 3,3'-Dinitrobenzil
inhibitor of CES1 -> CHEMBL272075
inhibitor of CES1 -> 1,2-Aceanthrylenedione
inhibitor of CES1 -> Pactimibe
inhibitor of CES1 -> CHEMBL575301
inhibitor of CES1 -> 1-Propionyl-1H-indole-2,3-dione
inhibitor of CES1 -> 1-hexadecylindole-2,3-dione
inhibitor of CES1 -> 1-Phenylisatin
inhibitor of CES1 -> thenoyl trifluoro acetone
inhibitor of CES1 -> 1,10-Phenanthroline-5,6-dione
inhibitor of CES1 -> 5,6-dinitroacenaphthoquinone
inhibitor of CES1 -> 4-Chloroisatin
inhibitor of CES1 -> Benzil-based compound, 13
inhibitor of CES1 -> n-phenyloctadec-9-enamide
inhibitor of CES1 -> CHEMBL403288
inhibitor of CES1 -> 4,4'-Dibromobenzil
inhibitor of CES1 -> STK370040
inhibitor of CES1 -> CHEMBL244427
inhibitor of CES1 -> CHEMBL242722
inhibitor of CES1 -> CHEMBL242768
inhibitor of CES1 -> 2,3-HEPTANEDIONE
inhibitor of CES1 -> BENZOIN
inhibitor of CES1 -> CHEMBL270374
inhibitor of CES1 -> 1-PHENYL-1,2-PROPANEDIONE
inhibitor of CES1 -> o-Chloranil
inhibitor of CES1 -> 1,2-dinaphthalen-2-ylethane-1,2-dione
inhibitor of CES1 -> p-Anisil
inhibitor of CES1 -> 1-Benzyl-1H-indole-2,3-dione
inhibitor of CES1 -> p-Methylbenzil
